# Turner Syndrome

Organism: Homo sapiens
Source: Comparative Toxicogenomics Database

Marker or mechanism genes (4):
- CAT (catalase): PMID 25101153
- NOS2 (nitric oxide synthase 2): PMID 25101153
- SOD1 (superoxide dismutase 1): PMID 25101153
- SOD2 (superoxide dismutase 2): PMID 25101153

Therapeutic target genes (1):
- GH1 (growth hormone 1): PMID 15151564

Identifier: MESH:D014424
